Transcription factor: ZNF471 (zinc finger protein 471)
Species: Homo sapiens
Database: ChEA3 tissue library, muscle
Content: genes co-expressed with the factor in samples of this tissue

Co-expressed genes (300):
FAM228B, FRK, CCDC125, AL023806.1, KLRD1, INTU, ZNF670-ZNF695, CCDC122, KYNU, TEX9, GALR1, POTEC, ZSCAN30, CCDC169, MIPOL1, RPAP2, KPNA5, CFAP69, ZNF519, CCDC30, IGFL4, CYB5R4, MTRFR, NXNL2, FAM241A,
KIAA1328, STK33, EFCAB3, TPH2, ASTN2, RP11-536C10.3, C4BPB, ATP9B, WDPCP, TRAPPC3L, RDH16, TMEM212, SRD5A1, UNC80, FCRL5, ACSM2A, NOPCHAP1, SLFN12L, FSIP2, AC008072.1, ASB3, FBXO15, LCLAT1, ORC4, PCDHA4,
RP11-74M13.4, OLA1P3, PARP15, IYD, ADGRF1, DELEC1, BLOC1S6, CLN5, SULT1C5P, NIBAN3, INO80C, HLA-DQA1, WHAMMP2, SPATA6L, GSTO2, TCAF2, SULT1B1, ODF2L, ZDHHC15, CYB5R5, HTN1, CSMD3, TMEM45A, TESPA1, FTO,
CYP3A5, TBC1D8B, FAM47E, RP11-307A17.2, SLC14A2, RP11-10O17.1, SPEF2, MAB21L3, PGBD2, WTIP, ANKRD36BP2, ZC3H11D, UTS2B, ADAMTSL3, CFAP54, SLC27A5, KIAA2012, SFT2D2, B4GALNT2, XRCC2, RP11-455G16.1, CYP46A1, RP11-308D16.2, OPHN1, PATE4,
REDIC1, EFCAB6, CTD-2311M21.2, SLC22A25, C12orf76, CYSLTR1, ERVW-1, MORC4, IQCF3, POU2AF1, RASEF, LRRK1, ABHD12B, KIR3DX1, TBC1D32, CCDC144A, EYS, FGF13, B3GAT1, APOL4, RP11-153M7.3, RP11-749H20.3, C4orf36, ANKRD20A3P, PDZD9,
EPPIN, FAM221A, GLB1L3, ZKSCAN3, KCNV1, ATXN3, CDKL5, DCDC1, RP11-169L17.3, ZNF480, CTD-2554C21.2, PDE6A, ADH4, EFHC1, DPY19L2P2, OR11A1, SUCLG2P4, HHLA1, CLLU1, ZNF493, WHAMMP3, CEP43, SHC4, HELB, MOBP,
PLEKHD1, SSTR2, TOGARAM2, CCDC148, FAM9B, PLA2G4D, ANXA13, RP11-241F15.3, SIGLEC8, OR7D2, ZNF37BP, LDHAL6CP, GNRHR2, AP002962.1, C8orf34, RP11-124L9.2, PACRGL, AKR1B15, CNGB3, SCN1A, ALG11, DYNAP, ZNF788P, PPIAL4G, ADAM32,
KIF6, REXO1L1P, SHISA9, RILPL2, NPAP1, MTCO1P1, ARHGAP15, NPFFR1, NME7, GRAMD4P3, HTRA4, OPRM1, ZNF37A, RGSL1, FAM135B, PRDM7, CALB1, HTN3, GLIPR1L2, ZNF562, ABCC13, SPTLC3, ACSM2B, C12orf60, CPN2,
TCTN1, POU5F2, SLC9A4, SKINT1L, CECR7, SLCO1A2, ITK, KLF8, DNAH7, MCF2L2, ANKRD20A8P, NOS2P3, RP11-153I24.5, RFX4, FBXO24, GABRG3, ZNF780A, DDHD1, CRYBB2P1, ZNF793, SZT2, THUMPD1, SCD5, MGAT4C, HSD17B2,
RP1-274L7.4, KMO, GOLGA2P11, LINC02898, GYG2P1, GOLGA6L22, UGT8, C2orf81, PCSK5, SCML4, RP11-646I6.3, ABCA13, ROCK1P1, SLC19A4P, RAD51D, FOXL2NB, XKR9, SLC37A2, ACBD7, RP11-526D8.7, SLC6A20, RP11-47I22.4, ATP10B, CA5A, PIK3C2G,
METTL21A, KSR2, FOXD4L5, MMS22L, UGT2A1, RP11-407P18.1, AMER2, HYDIN, HRG, ADGRG4, AC073065.3, HLA-L, MTO1, TPK1, ATP5MGL, RP11-341D18.2, EXD1, TMEM236, CHP2, GRIN2B, TPTE2P2, LRTM3, ZNF72BP, ST8SIA3, SLC35E3,
ZNF347, MTCO3P39, NTRK3, MYT1L, OR4A14P, TOPAZ1, TMCO5A, USH2A, GABRG1, SCIN, PIWIL1, FBXO48, RP5-1000K24.2, CA5B, NANOGP1, ATP5F1AP10, RP11-460G11.2, GOLGA2P5, TCP10L3, CFAP92, CDC27P1, DSG4, CDH7, RP11-226E21.4, L2HGDH
